Organism: Danio rerio
Source: FishEnrichr library GO Biological Process GeneRIF Predicted zscore
Set type: genes predicted for the term from their co-expression with genes already linked to it

Genes (51):
- abrab (actin binding Rho activating protein b)
- aicda (activation induced cytidine deaminase)
- appb (amyloid beta precursor protein b)
- asic1a (acid sensing ion channel subunit 1a)
- atp6v1b2b (ATPase H+ transporting V1 subunit B2b)
- atp6v1h (ATPase H+ transporting V1 subunit H)
- avpr1ab (arginine vasopressin receptor 1Ab)
- cc2d2a (coiled-coil and C2 domain containing 2A)
- clcn2b (chloride voltage-gated channel 2b)
- clstn1 (calsyntenin 1)
- csrp1a (cysteine and glycine rich protein 1a)
- dkk3a (dickkopf WNT signaling pathway inhibitor 3a)
- draxina (dorsal inhibitory axon guidance protein a)
- egfra (epidermal growth factor receptor a (erythroblastic leukemia viral (v-erb-b) oncogene homolog, avian))
- elovl5 (ELOVL fatty acid elongase 5)
- fgf1a (fibroblast growth factor 1a)
- galr2b (galanin receptor 2b)
- gcgrb (glucagon receptor b)
- gnb5b (G protein subunit beta 5b)
- hsp70.3 (heat shock cognate 70-kd protein, tandem duplicate 3)
- hsp90aa1.2 (heat shock protein 90 alpha family class A member 1, tandem duplicate 2)
- kidins220b (kinase D interacting substrate 220b)
- kif1b (kinesin family member 1B)
- ldb2a (LIM domain binding 2a)
- lmx1bb (LIM homeobox transcription factor 1, beta b)
- lurap1 (leucine rich adaptor protein 1)
- msi2b (musashi RNA-binding protein 2b)
- mtf1 (metal-regulatory transcription factor 1)
- mthfd1a (methylenetetrahydrofolate dehydrogenase (NADP+ dependent) 1a, methenyltetrahydrofolate cyclohydrolase, formyltetrahydrofolate synthetase)
- mul2 (mitochondrial E3 ubiquitin protein ligase 2)
- myog (myogenin)
- ndr2 (nodal-related 2)
- nr5a1a (nuclear receptor subfamily 5, group A, member 1a)
- nrxn2a (neurexin 2a)
- pcdh15a (protocadherin-related 15a)
- pdlim5a (PDZ and LIM domain 5a)
- per2 (period circadian clock 2)
- pomk (protein O-mannose kinase)
- robo4 (roundabout, axon guidance receptor, homolog 4 (Drosophila))
- scube1 (signal peptide, CUB domain, EGF-like 1)
- sim1a (SIM bHLH transcription factor 1a)
- slc4a1b (solute carrier family 4 member 1b (Diego blood group))
- smad7 (SMAD family member 7)
- snap25a (synaptosome associated protein 25a)
- stmn4 (stathmin-like 4)
- tcf7l2 (transcription factor 7 like 2)
- tgfb1a (transforming growth factor, beta 1a)
- twsg1a (twisted gastrulation BMP signaling modulator 1a)
- zbtb33 (zinc finger and BTB domain containing 33)
- zdhhc16a (zDHHC palmitoyltransferase 16a)
- zic3 (zic family member 3 heterotaxy 1 (odd-paired homolog, Drosophila))

Gene set: electron transport chain (GO:0022900)
